KMT2C (Homo sapiens): relations recorded in MSigDB transcription factor motif sets

KMT2C has its expression controlled by AR; FOXO4; JUN; LEF1; MAFG; MEIS1; POU2F1; RORA.